GO term: rod photoreceptor disc membrane
Species: Canis lupus familiaris
Database: Gene Ontology annotations
Description: Stack of disc membranes located inside a rod photoreceptor outer segment, and containing densely packed molecules of rhodopsin photoreceptor proteins that traverse the lipid bilayer. It is thought that rod disc membranes arise as evaginations of the ciliary membrane near the base of the outer segment, which then become completely separated from the ciliary membrane, during the development of the rod outer segment.
Identifier: GO:0120202
Parent terms: is a cytoplasmic vesicle membrane; is a photoreceptor disc membrane
Child terms with annotated genes: rod photoreceptor phosphodiesterase 6 complex (2)
Aspect: cellular component
Evidence codes: IEA electronic annotation

Genes annotated directly (3):
- PDE6B (phosphodiesterase 6B): is active in, IEA
- RHO (rhodopsin): is active in, IEA
- PDE6A (phosphodiesterase 6A): is active in, IEA
